# ureteral duplication

Organism: Homo sapiens
Source: Harmonizome dataset HPO Gene-Disease Associations
Set type: phenotype
Association: gene-phenotype associations by mapping disease genes to disease phenotypes
Measurement: association by data aggregation

A developmental anomaly characterized by the presence of two, instead of one, ureter connecting a kidney to the bladder. (Human Phenotype Ontology, HP_0000073)

Genes (15):
- PIGL (phosphatidylinositol glycan anchor biosynthesis class L)
- TP63 (tumor protein p63)
- TNXB (tenascin XB)
- B3GLCT (beta 3-glucosyltransferase)
- FANCA (FA complementation group A)
- PORCN (porcupine O-acyltransferase)
- GATA6 (GATA binding protein 6)
- FANCE (FA complementation group E)
- LMNA (lamin A/C)
- CPT2 (carnitine palmitoyltransferase 2)
- AXIN1 (axin 1)
- FANCC (FA complementation group C)
- FANCD2 (FA complementation group D2)
- ZMPSTE24 (zinc metallopeptidase STE24)
- PIGA (phosphatidylinositol glycan anchor biosynthesis class A)

Link: http://compbio.charite.de/hpoweb/showterm?id=HP:0000073
